GO term: axonal transport of mitochondrion
Species: Gallus gallus
Database: Gene Ontology annotations
Description: The directed movement of mitochondria along microtubules in nerve cell axons.
Identifier: GO:0019896
Synonyms: axon transport of mitochondria
Parent terms: is a mitochondrion transport along microtubule; is a axonal transport
Child terms with annotated genes: anterograde axonal transport of mitochondrion (2); retrograde axonal transport of mitochondrion (2)
Aspect: biological process
Evidence codes: IBA biological aspect of ancestor; IEA electronic annotation; ISS sequence or structural similarity

Genes annotated directly (3):
- SYBU (syntabulin): involved in, IBA
- SPAST (spastin): involved in, ISS
- ARMC10 (armadillo repeat containing 10): involved in, IBA

Genes annotated directly: involved in, IEA (4):
- NEFL (neurofilament, light polypeptide)
- NEFH (neurofilament heavy polypeptide)
- HSBP1 (heat shock factor binding protein 1)
- HIF1A (hypoxia inducible factor 1 alpha subunit)

Further genes annotated to more specific terms (4):
ACTR10, ACTR10L, KIF5B, LOC107050879
